Adenosine Deaminase Deficiency
Mus musculus, PathWhiz, Enrichment Map gene sets

Identifier: PW000075
Note: members projected from human orthologs

Genes (37):
Ada, Adcy2, Adsl, Adss2, Ak1, Ampd1, Aprt, Atad1, Atic, Dguok, Entpd5, Entpd8, Gart, Gda, Gmpr, Gmps, Gucy1a2, Gucy1b1, Guk1, Hprt1, Impdh1, Itpa, Nme6, Nt5c2, Nudt2,
Nudt5, Paics, Pde10a, Pde4d, Pfas, Pnp, Ppat, Prps1l1, Rrm1, Rrm2, Txn1, Xdh
